MST1R (Homo sapiens): relations recorded in curated interaction databases

MST1R interacts with AGGF1 (IntAct/BioGRID) [PMID 35384245]; AIMP1 (IntAct/BioGRID) [PMID 35384245]; AKAP1 (IntAct/BioGRID) [PMID 35384245]; AKT1 (BioGRID/HPRD) [PMID 12919677, 14505491]; AQR (IntAct/BioGRID) [PMID 35384245]; ARF4 (IntAct/BioGRID) [PMID 35384245]; ASIC4 (BioGRID) [PMID 33961781]; BAG6 (IntAct/BioGRID) [PMID 35384245]; BOD1L1 (IntAct/BioGRID) [PMID 35384245]; BOP1 (IntAct/BioGRID) [PMID 35384245]; BRICD5 (BioGRID) [PMID 33961781]; BRIX1 (IntAct/BioGRID) [PMID 35384245]; BTNL2 (BioGRID) [PMID 33961781]; CALD1 (IntAct/BioGRID) [PMID 35384245]; CALM1 (BioGRID) [PMID 35384245]; CALM2 (IntAct/BioGRID) [PMID 35384245]; CALM3 (BioGRID) [PMID 35384245]; CAPZA2 (IntAct/BioGRID) [PMID 35384245]; CASP3 (IntAct/BioGRID) [PMID 35384245]; CAST (IntAct/BioGRID) [PMID 35384245]; CBL (IntAct/BioGRID) [PMID 12802274, 16740632, 18273061]; CCDC168 (IntAct/BioGRID) [PMID 35384245]; CCDC43 (IntAct/BioGRID) [PMID 35384245]; CDC37 (IntAct/BioGRID) [PMID 35384245]; CKAP4 (IntAct/BioGRID) [PMID 35384245].
MST1R interacts with CLEC2B (BioGRID) [PMID 33961781]; COPG1 (IntAct/BioGRID) [PMID 35384245]; COPS3 (IntAct/BioGRID) [PMID 35384245]; CORO1C (IntAct/BioGRID) [PMID 35384245]; DDX1 (IntAct/BioGRID) [PMID 35384245]; DHX29 (IntAct/BioGRID) [PMID 35384245]; DNAAF10 (IntAct/BioGRID) [PMID 35384245]; DNAH10 (IntAct/BioGRID) [PMID 35384245]; DUT (IntAct/BioGRID) [PMID 35384245]; DVL2 (IntAct/BioGRID) [PMID 35384245]; DVL3 (IntAct/BioGRID) [PMID 35384245]; DYNC1H1 (IntAct/BioGRID) [PMID 35384245]; EBNA1BP2 (IntAct/BioGRID) [PMID 35384245]; EEF1E1 (IntAct/BioGRID) [PMID 35384245]; EIF2S1 (IntAct/BioGRID) [PMID 35384245]; EIF3A (IntAct/BioGRID) [PMID 35384245]; EIF3C (IntAct/BioGRID) [PMID 35384245]; EML5 (IntAct/BioGRID) [PMID 35384245]; EPOR (BioGRID/HPRD) [PMID 14982882]; EPRS1 (IntAct/BioGRID) [PMID 35384245]; ERBB2 (BioGRID) [PMID 30898150]; ERP29 (IntAct/BioGRID) [PMID 35384245]; EXOSC9 (IntAct/BioGRID) [PMID 35384245]; FAU (IntAct/BioGRID) [PMID 35384245]; FBXO6 (BioGRID) [PMID 32409323].
MST1R interacts with FTSJ3 (IntAct/BioGRID) [PMID 35384245]; FURIN (IntAct) [PMID 21114864]; GAB1 (BioGRID/HPRD) [PMID 14982882]; GART (IntAct/BioGRID) [PMID 35384245]; GCN1 (IntAct/BioGRID) [PMID 35384245]; GJB1 (BioGRID) [PMID 30401746]; GK5 (IntAct/BioGRID) [PMID 35384245]; GLE1 (IntAct/BioGRID) [PMID 35384245]; GNB1 (IntAct/BioGRID) [PMID 35384245]; GNL2 (IntAct/BioGRID) [PMID 35384245]; GNL3 (IntAct/BioGRID) [PMID 35384245]; GRB2 (BioGRID/HPRD) [PMID 7488076, 8918464]; H1-10 (IntAct/BioGRID) [PMID 35384245]; H3-5 (IntAct/BioGRID) [PMID 35384245]; HGSNAT (IntAct/BioGRID) [PMID 35384245]; HLA-DRB1 (BioGRID) [PMID 33961781]; HNRNPCL3 (IntAct/BioGRID) [PMID 35384245]; HP1BP3 (IntAct/BioGRID) [PMID 35384245]; HSP90AA1 (BioGRID) [PMID 16740632]; HSP90B1 (IntAct/BioGRID) [PMID 35384245]; HSPA1A (BioGRID) [PMID 35384245]; HSPA1B (BioGRID) [PMID 35384245]; HSPA7 (BioGRID) [PMID 35384245]; HSPA8 (BioGRID) [PMID 16740632]; HYAL2 (HPRD) [PMID 12676986].
MST1R interacts with HYOU1 (IntAct/BioGRID) [PMID 35384245]; IQGAP1 (IntAct/BioGRID) [PMID 35384245]; JAK2 (HPRD) [PMID 14982882]; JAK3 (IntAct/BioGRID) [PMID 35384245]; KARS1 (IntAct/BioGRID) [PMID 35384245]; KIF4A (IntAct/BioGRID) [PMID 35384245]; KLK15 (BioGRID) [PMID 33961781]; LBR (IntAct/BioGRID) [PMID 35384245]; LMAN1 (IntAct/BioGRID) [PMID 35384245]; LRRC49 (IntAct/BioGRID) [PMID 35384245]; LRRFIP1 (IntAct/BioGRID) [PMID 35384245]; MAP2K3 (IntAct/BioGRID) [PMID 35384245]; MAX (BIND) [PMID 12808131]; MKI67 (IntAct/BioGRID) [PMID 35384245]; MST1 (IntAct/DIP/HPRD) [PMID 9045873, 9374547, 22087277, 25193665]; MTDH (IntAct/BioGRID) [PMID 35384245]; MYC (BIND) [PMID 12808131]; MYCBPAP (IntAct/BioGRID) [PMID 35384245]; NAAA (BioGRID) [PMID 33961781]; NAP1L4 (IntAct/BioGRID) [PMID 35384245]; NCAPH (IntAct/BioGRID) [PMID 35384245]; NCR3 (BioGRID) [PMID 33961781]; NOC3L (IntAct/BioGRID) [PMID 35384245]; NOP2 (IntAct/BioGRID) [PMID 35384245]; NSUN2 (IntAct/BioGRID) [PMID 35384245].
MST1R interacts with P4HB (IntAct/BioGRID) [PMID 35384245]; PARP1 (IntAct/BioGRID) [PMID 35384245]; PCLO (IntAct/BioGRID) [PMID 35384245]; PCNP (IntAct/BioGRID) [PMID 35384245]; PDIA3 (IntAct/BioGRID) [PMID 35384245]; PDIA4 (IntAct/BioGRID) [PMID 35384245]; PFDN5 (IntAct/BioGRID) [PMID 35384245]; PFDN6 (IntAct/BioGRID) [PMID 35384245]; PGAM5 (IntAct/BioGRID) [PMID 35384245]; PIK3R1 (HPRD) [PMID 8918464]; PKM (IntAct) [PMID 24606918]; PLCG1 (BioGRID/HPRD) [PMID 8918464]; PLK1 (IntAct/BioGRID) [PMID 26496610]; PLXNB1 (IntAct) [PMID 15184888]; PLXNB2 (IntAct) [PMID 15184888]; PLXNB3 (IntAct) [PMID 15184888]; POLA1 (IntAct/BioGRID) [PMID 35384245]; POLDIP3 (IntAct/BioGRID) [PMID 35384245]; PPP1CA (BioGRID) [PMID 14505491]; PRG2 (BioGRID) [PMID 33961781]; PRKDC (IntAct/BioGRID) [PMID 35384245]; PRPF40A (IntAct/BioGRID) [PMID 35384245]; PSME3 (IntAct/BioGRID) [PMID 35384245]; PTCH1 (BioGRID) [PMID 33961781]; PTPRR (BioGRID) [PMID 28065597].
MST1R interacts with RAD50 (IntAct/BioGRID) [PMID 35384245]; RANBP1 (IntAct/BioGRID) [PMID 35384245]; RELA (HPRD) [PMID 8918464]; RPL11 (IntAct/BioGRID) [PMID 35384245]; RPL19 (IntAct/BioGRID) [PMID 35384245]; RPL21 (IntAct/BioGRID) [PMID 35384245]; RPL22 (BioGRID) [PMID 35384245]; RPL24 (IntAct/BioGRID) [PMID 35384245]; RPL26L1 (BioGRID) [PMID 35384245]; RPL27A (IntAct/BioGRID) [PMID 35384245]; RPL29 (IntAct/BioGRID) [PMID 35384245]; RPL30 (IntAct/BioGRID) [PMID 35384245]; RPL34 (IntAct/BioGRID) [PMID 35384245]; RPL35 (IntAct/BioGRID) [PMID 35384245]; RPS11 (IntAct/BioGRID) [PMID 35384245]; RPS9 (IntAct/BioGRID) [PMID 35384245]; RRP1B (IntAct/BioGRID) [PMID 35384245]; RSL1D1 (IntAct/BioGRID) [PMID 35384245]; SDF2L1 (BioGRID) [PMID 33961781]; SERPINH1 (IntAct/BioGRID) [PMID 35384245]; SF3B6 (IntAct/BioGRID) [PMID 35384245]; SFN (BioGRID/HPRD) [PMID 12919677, 14505491]; SFTPC (BioGRID) [PMID 33961781]; SHC1 (BioGRID/HPRD) [PMID 8918464]; SHTN1 (IntAct/BioGRID) [PMID 35384245].
MST1R interacts with SLC33A1 (IntAct/BioGRID) [PMID 26496610]; SMARCA5 (IntAct/BioGRID) [PMID 35384245]; SMC1A (IntAct/BioGRID) [PMID 35384245]; SMC3 (IntAct/BioGRID) [PMID 35384245]; SNRPGP15 (IntAct/BioGRID) [PMID 35384245]; SRC (HPRD) [PMID 8918464]; SRP14 (IntAct/BioGRID) [PMID 35384245]; SRP72 (IntAct/BioGRID) [PMID 35384245]; ST8SIA5 (BioGRID) [PMID 33961781]; STUB1 (BioGRID) [PMID 16740632]; SUDS3 (IntAct/BioGRID) [PMID 35384245]; SURF6 (IntAct/BioGRID) [PMID 35384245]; SYNE1 (IntAct/BioGRID) [PMID 35384245]; SYNE2 (BioGRID) [PMID 35384245]; TACC3 (IntAct/BioGRID) [PMID 35384245]; TBR1 (IntAct/BioGRID) [PMID 35384245]; TGOLN2 (BioGRID) [PMID 35696571]; TMEM106A (BioGRID) [PMID 33961781]; TMX1 (IntAct/BioGRID) [PMID 35384245]; TOP3B (BioGRID) [PMID 35748872]; TPM3 (IntAct/BioGRID) [PMID 35384245]; TPM4 (IntAct/BioGRID) [PMID 35384245]; TTN (IntAct/BioGRID) [PMID 35384245]; TXNDC5 (IntAct/BioGRID) [PMID 35384245]; UBL4A (IntAct/BioGRID) [PMID 35384245].
MST1R interacts with UNC45A (IntAct/BioGRID) [PMID 35384245]; UXT (IntAct/BioGRID) [PMID 35384245]; VAPA (IntAct/BioGRID) [PMID 35384245]; VBP1 (IntAct/BioGRID) [PMID 35384245]; VCL (IntAct/BioGRID) [PMID 35384245]; WDR64 (IntAct/BioGRID) [PMID 35384245]; WNK1 (IntAct/BioGRID) [PMID 35384245]; YES1 (HPRD) [PMID 8918464]; YWHAB (BioGRID/HPRD) [PMID 12919677, 14505491]; YWHAE (BioGRID/HPRD) [PMID 12919677, 14505491]; YWHAG (BioGRID) [PMID 14505491]; YWHAH (BioGRID/HPRD) [PMID 12919677, 14505491]; YWHAQ (IntAct/BioGRID/HPRD) [PMID 12919677, 14505491]; YWHAZ (IntAct/BioGRID/HPRD) [PMID 12919677, 14505491]; ZBED1 (IntAct/BioGRID) [PMID 35384245]; ZNF512 (IntAct/BioGRID) [PMID 35384245].